Organism: Pseudomonas aeruginosa PAO1
Source: Gene Ontology annotations
Aspect: biological process
Evidence codes: IEA electronic annotation

Genes annotated directly (2):
- PA3234 (acetate permease): involved in, IEA
- gpuP (3-guanidinopropionate transporter): involved in, IEA

Further genes annotated to more specific terms (81):
alg44, ambA, arcD, atuH, braB, braC, braD, braE, braF, braG, braZ, dctA, fecA, gabP, gltP, gltS, lldP, mtr, mucK, PA0119, PA0216, PA0220, PA0241, PA0313, PA0884,
PA0885, PA1051, PA1194, PA1256, PA1257, PA1258, PA1260, PA1288, PA1339, PA1340, PA1341, PA1342, PA1360, PA1485, PA1651, PA1764, PA1819, PA1887, PA1916, PA1977, PA2004, PA2039, PA2042, PA2079, PA2322,
PA2349, PA2350, PA2351, PA2777, PA2916, PA3780, PA4589, PA4606, PA4616, PA4757, PA4779, PA4860, PA4862, PA4909, PA4910, PA4911, PA4912, PA4913, PA5075, PA5082, PA5159, PA5160, PA5167, PA5168, PA5169,
PA5249, PA5468, PA5503, PA5504, PA5530, putP

GO term: carboxylic acid transport
The directed movement of carboxylic acids into, out of or within a cell, or between cells, by means of some agent such as a transporter or pore. Carboxylic acids are organic acids containing one or more carboxyl (COOH) groups or anions (COO-).
Identifier: GO:0046942
Parent terms: is a organic acid transport
Child terms with annotated genes: sulfur amino acid transport (12); dicarboxylic acid transport (16); tricarboxylic acid transport (2); monocarboxylic acid transport (18); aromatic amino acid transport (3); branched-chain amino acid transport (16); L-amino acid transport (35); gamma-aminobutyric acid transport (2); phenylalanine transport (4); threonine transport (2); alanine transport (7); serine transport (1); hydroxyproline transport (4); D-amino acid transport (16); icosanoid transport (1); carboxylic acid transmembrane transport (40)
